PDE2A-IN-3
Homo sapiens, Probes & Drugs

Targets (4):
- PDE10A (phosphodiesterase 10A): biochemical pActivity 5.75; cellular pActivity 6.32
- PDE11A (phosphodiesterase 11A): cellular pActivity 5.16
- PDE2A (phosphodiesterase 2A): biochemical pActivity 7.16; cellular pActivity 7.54
- PDE4D (phosphodiesterase 4D): cellular pActivity 5.23
